microRNA set: GO0060763 mammary duct terminal end bud growth
Species: Mus musculus
Database: miEAA, miRWalk GO mature

microRNAs (8):
mmu-miR-136-5p mmu-miR-15a-5p mmu-miR-19b-3p mmu-miR-297a-5p mmu-miR-301b-3p mmu-miR-324-3p mmu-miR-340-5p mmu-miR-541-5p
